microRNA set: posttranscriptional gene silencing
Species: Homo sapiens
Database: miEAA, miRPathDB GO Biological process mature

microRNAs (48):
- hsa-miR-195-5p
- hsa-let-7b-5p
- hsa-miR-615-3p
- hsa-miR-454-3p
- hsa-miR-424-5p
- hsa-miR-19a-3p
- hsa-miR-324-5p
- hsa-miR-99a-5p
- hsa-miR-16-5p
- hsa-miR-130b-3p
- hsa-miR-125b-5p
- hsa-miR-152-3p
- hsa-miR-107
- hsa-miR-30c-5p
- hsa-miR-27b-3p
- hsa-miR-323a-3p
- hsa-miR-18a-5p
- hsa-miR-1-3p
- hsa-let-7a-5p
- hsa-miR-34a-5p
- hsa-miR-497-5p
- hsa-miR-145-5p
- hsa-miR-130a-3p
- hsa-miR-944
- hsa-miR-200a-3p
- hsa-miR-96-5p
- hsa-miR-301b-3p
- hsa-miR-505-5p
- hsa-miR-125a-5p
- hsa-miR-218-5p
- hsa-miR-505-3p
- hsa-miR-93-5p
- hsa-miR-31-3p
- hsa-miR-34a-3p
- hsa-miR-148a-3p
- hsa-miR-212-3p
- hsa-miR-27a-3p
- hsa-miR-29b-1-5p
- hsa-miR-15b-5p
- hsa-miR-574-3p
- hsa-miR-138-5p
- hsa-miR-652-3p
- hsa-miR-301a-3p
- hsa-miR-423-3p
- hsa-miR-23a-3p
- hsa-miR-1207-5p
- hsa-miR-221-3p
- hsa-miR-26a-5p
